GO term: regulation of mRNA metabolic process
Species: Mus musculus
Database: Gene Ontology annotations
Description: Any process that modulates the frequency, rate or extent of mRNA metabolic process.
Identifier: GO:1903311
Synonyms: regulation of mRNA metabolism
Parent terms: is a regulation of RNA metabolic process
Regulates: regulates mRNA metabolic process
Child terms with annotated genes: regulation of mRNA processing (153); regulation of mRNA catabolic process (216); regulation of mRNA modification (5); regulation of deadenylation-independent decapping of nuclear-transcribed mRNA (1); negative regulation of mRNA metabolic process (111); positive regulation of mRNA metabolic process (151)
Aspect: biological process
Further genes annotated only to more specific terms: 345
Evidence codes: IEA electronic annotation

Genes annotated directly (2):
- Apobec1 (apolipoprotein B mRNA editing enzyme, catalytic polypeptide 1): involved in, IEA
- Pcbp4 (poly(rC) binding protein 4): involved in, IEA
